Organism: Rattus norvegicus
Source: Gene Ontology annotations
Aspect: biological process
Evidence codes: ISS sequence or structural similarity

Genes annotated directly (1):
- Ndufaf7 (NADH:ubiquinone oxidoreductase complex assembly factor 7): involved in, ISS

GO term: peptidyl-arginine methylation, to symmetrical-dimethyl arginine
The process of methylation of peptidyl-arginine to form peptidyl-N(omega),N'(omega)-dimethyl-L-arginine.
Identifier: GO:0019918
Parent terms: is a peptidyl-arginine omega-N-methylation
